IFNLR1
Homo sapiens, miEAA, miRTarBase mature

microRNAs (147):
hsa-miR-301b-3p, hsa-miR-4314, hsa-miR-5703, hsa-miR-6507-5p, hsa-miR-4516, hsa-miR-4647, hsa-miR-4463, hsa-miR-522-3p, hsa-miR-5186, hsa-miR-4300, hsa-let-7c-5p, hsa-miR-508-3p, hsa-miR-1915-3p, hsa-let-7a-5p, hsa-miR-6856-5p, hsa-miR-6804-5p, hsa-miR-4434, hsa-miR-6726-5p, hsa-miR-3173-3p, hsa-miR-4676-5p, hsa-miR-6771-3p, hsa-miR-5187-5p, hsa-miR-4700-5p, hsa-miR-449c-5p, hsa-miR-6876-5p,
hsa-miR-519a-3p, hsa-miR-1236-3p, hsa-miR-151a-3p, hsa-miR-487a-5p, hsa-miR-3182, hsa-miR-204-3p, hsa-miR-4646-5p, hsa-let-7g-5p, hsa-miR-539-3p, hsa-miR-377-5p, hsa-miR-205-3p, hsa-miR-3154, hsa-miR-7703, hsa-miR-381-3p, hsa-miR-6887-3p, hsa-miR-340-3p, hsa-miR-192-5p, hsa-miR-4458, hsa-miR-3612, hsa-miR-3529-5p, hsa-let-7i-5p, hsa-miR-6516-5p, hsa-miR-4533, hsa-miR-6090, hsa-miR-4667-5p,
hsa-miR-5591-5p, hsa-miR-4496, hsa-miR-665, hsa-miR-34c-5p, hsa-miR-3116, hsa-miR-650, hsa-miR-454-3p, hsa-miR-6827-3p, hsa-miR-6832-5p, hsa-miR-215-5p, hsa-miR-449a, hsa-let-7e-5p, hsa-miR-548c-3p, hsa-miR-6849-3p, hsa-miR-6857-5p, hsa-miR-4450, hsa-miR-3690, hsa-miR-5191, hsa-miR-449b-5p, hsa-miR-1976, hsa-miR-4476, hsa-miR-34a-5p, hsa-miR-548s, hsa-miR-6891-5p, hsa-miR-1255b-2-3p,
hsa-miR-3658, hsa-miR-4749-3p, hsa-miR-6882-5p, hsa-miR-4537, hsa-miR-379-5p, hsa-miR-487b-5p, hsa-miR-365b-3p, hsa-miR-4662a-5p, hsa-miR-485-3p, hsa-miR-4499, hsa-miR-3190-5p, hsa-miR-2682-5p, hsa-miR-6764-5p, hsa-miR-920, hsa-miR-4650-3p, hsa-miR-300, hsa-miR-1470, hsa-miR-34b-5p, hsa-miR-575, hsa-miR-106a-3p, hsa-miR-4684-5p, hsa-miR-4295, hsa-miR-6880-5p, hsa-miR-4531, hsa-miR-3689d,
hsa-miR-6506-5p, hsa-miR-6851-5p, hsa-miR-130a-3p, hsa-miR-1277-3p, hsa-miR-6755-5p, hsa-miR-301a-3p, hsa-miR-455-3p, hsa-miR-6827-5p, hsa-miR-3927-3p, hsa-miR-1252-5p, hsa-miR-4254, hsa-miR-365a-3p, hsa-let-7d-5p, hsa-miR-197-5p, hsa-miR-3926, hsa-miR-3132, hsa-miR-6086, hsa-miR-4793-3p, hsa-miR-6831-5p, hsa-miR-6758-5p, hsa-miR-3666, hsa-miR-519c-3p, hsa-miR-7847-3p, hsa-let-7f-5p, hsa-miR-1255b-5p,
hsa-miR-4426, hsa-miR-619-5p, hsa-miR-130b-3p, hsa-miR-8089, hsa-miR-1255a, hsa-let-7b-5p, hsa-miR-210-5p, hsa-miR-6858-3p, hsa-miR-1827, hsa-miR-4534, hsa-miR-98-5p, hsa-miR-4500, hsa-miR-3613-3p, hsa-miR-4524a-3p, hsa-miR-505-5p, hsa-miR-519b-3p, hsa-miR-224-3p, hsa-miR-4662b, hsa-miR-3192-5p, hsa-miR-6499-3p, hsa-miR-8082, hsa-miR-140-5p
